# Abnormal renal collecting system morphology

Organism: Homo sapiens
Source: Human Phenotype Ontology gene annotations

An abnormality of the renal collecting system.

Genes with this phenotype in their diseases (6):
- EYA1 (EYA transcriptional coactivator and phosphatase 1): branchiootorenal syndrome 1 (OMIM:113650)
- PIGN (phosphatidylinositol glycan anchor biosynthesis class N): Multiple congenital anomalies-hypotonia-seizures syndrome (ORPHA:280633, occasional)
- PIGY (phosphatidylinositol glycan anchor biosynthesis class Y): hyperphosphatasia with impaired intellectual development syndrome 6 (OMIM:616809)
- RTTN (rotatin): Microcephalic cortical malformations-short stature due to RTTN deficiency (ORPHA:468631, occasional)
- SIX1 (SIX homeobox 1): branchiootorenal syndrome 1 (OMIM:113650)
- SUCLG1 (succinate-CoA ligase GDP/ADP-forming subunit alpha): Fatal infantile lactic acidosis with methylmalonic aciduria (ORPHA:17, very rare)

Further genes annotated to more specific terms (27):
- COL18A1 (collagen type XVIII alpha 1 chain)
- DHCR7 (7-dehydrocholesterol reductase)
- EMILIN1 (elastin microfibril interfacer 1)
- FANCA (FA complementation group A)
- FANCC (FA complementation group C)
- FANCD2 (FA complementation group D2)
- FANCE (FA complementation group E)
- IARS1 (isoleucyl-tRNA synthetase 1)
- JAG1 (jagged canonical Notch ligand 1)
- KDM6A (lysine demethylase 6A)
- KMT2D (lysine methyltransferase 2D)
- LAMA3 (laminin subunit alpha 3)
- LAMB3 (laminin subunit beta 3)
- LAMC2 (laminin subunit gamma 2)
- MAPK1 (mitogen-activated protein kinase 1)
- MED16 (mediator complex subunit 16)
- OTUD5 (OTU deubiquitinase 5)
- PAN2 (poly(A) specific ribonuclease subunit PAN2)
- PIGA (phosphatidylinositol glycan anchor biosynthesis class A)
- PIGL (phosphatidylinositol glycan anchor biosynthesis class L)
- POGZ (pogo transposable element derived with ZNF domain)
- PSMC1 (proteasome 26S subunit, ATPase 1)
- SHOC2 (SHOC2 leucine rich repeat scaffold protein)
- TELO2 (telomere maintenance 2)
- TNXB (tenascin XB)
- TP63 (tumor protein p63)
- WSB2 (WD repeat and SOCS box containing 2)

Identifier: HP:0004742
Synonyms: Abnormal collecting system; Abnormality of the renal collecting system; Renal collecting system anomalies
Parent terms: is a Abnormal renal morphology
Child terms with annotated genes: Duplicated collecting system (27)
